BL1751 (MED14)
Homo sapiens, Harmonizome dataset NURSA Protein Complexes

Set type: protein complex
Association: protein-protein complex associations by identification of protein in complex recovered using IP-MS
Measurement: protein complex by immuno-precipitation followed by mass spectrometry

Genes (104):
- TUBB6 (tubulin beta 6 class V)
- HSPA1B (heat shock protein family A (Hsp70) member 1B)
- TUBA1C (tubulin alpha 1c)
- TCOF1 (treacle ribosome biogenesis factor 1)
- DDX46 (DEAD-box helicase 46)
- KIF23 (kinesin family member 23)
- GTSE1 (G2 and S-phase expressed 1)
- TPX2 (TPX2 microtubule nucleation factor)
- VPS72 (vacuolar protein sorting 72 homolog)
- DSP (desmoplakin)
- SLTM (SAFB like transcription modulator)
- DIDO1 (death inducer-obliterator 1)
- ACTG1 (actin gamma 1)
- MED14 (mediator complex subunit 14)
- HSPA8 (heat shock protein family A (Hsp70) member 8)
- VIRMA (vir like m6A methyltransferase associated)
- ACTG2 (actin gamma 2, smooth muscle)
- LMNA (lamin A/C)
- CCDC91 (coiled-coil domain containing 91)
- ACTL6A (actin like 6A)
- WTAP (WT1 associated protein)
- SH3KBP1 (SH3 domain containing kinase binding protein 1)
- MATR3 (matrin 3)
- HMBOX1 (homeobox containing 1)
- CCDC6 (coiled-coil domain containing 6)
- MED1 (mediator complex subunit 1)
- SHCBP1 (SHC binding and spindle associated 1)
- ASH2L (ASH2 like, histone lysine methyltransferase complex subunit)
- RBM15 (RNA binding motif protein 15)
- C4B (complement C4B (Chido/Rodgers blood group))
- ACTR6 (actin related protein 6)
- RIF1 (replication timing regulatory factor 1)
- YLPM1 (YLP motif containing 1)
- PTBP1 (polypyrimidine tract binding protein 1)
- RUVBL1 (RuvB like AAA ATPase 1)
- OLA1 (Obg like ATPase 1)
- HNRNPU (heterogeneous nuclear ribonucleoprotein U)
- NOLC1 (nucleolar and coiled-body phosphoprotein 1)
- DCD (dermcidin)
- HNRNPK (heterogeneous nuclear ribonucleoprotein K)
- RPRD2 (regulation of nuclear pre-mRNA domain containing 2)
- MED30 (mediator complex subunit 30)
- PUF60 (poly(U) binding splicing factor 60)
- MED17 (mediator complex subunit 17)
- DDX5 (DEAD-box helicase 5)
- RACGAP1 (Rac GTPase activating protein 1)
- DPYSL2 (dihydropyrimidinase like 2)
- DIAPH1 (diaphanous related formin 1)
- PAXIP1 (PAX interacting protein 1)
- ZC3H13 (zinc finger CCCH-type containing 13)
- TUBB (tubulin beta class I)
- HSPD1 (heat shock protein family D (Hsp60) member 1)
- CBLL1 (Cbl proto-oncogene like 1)
- TOP2A (DNA topoisomerase II alpha)
- DMAP1 (DNA methyltransferase 1 associated protein 1)
- HSPA5 (heat shock protein family A (Hsp70) member 5)
- TUBB2A (tubulin beta 2A class IIa)
- POLR1A (RNA polymerase I subunit A)
- POLR1G (RNA polymerase I subunit G)
- SEC31A (SEC31 homolog A, COPII component)
- FKBP15 (FKBP prolyl isomerase family member 15)
- HNRNPF (heterogeneous nuclear ribonucleoprotein F)
- C1orf226 (chromosome 1 open reading frame 226)
- HSPA2 (heat shock protein family A (Hsp70) member 2)
- RANGAP1 (Ran GTPase activating protein 1)
- RUVBL2 (RuvB like AAA ATPase 2)
- TUBB4B (tubulin beta 4B class IVb)
- SCAF8 (SR-related CTD associated factor 8)
- KIFC1 (kinesin family member C1)
- PLOD1 (procollagen-lysine,2-oxoglutarate 5-dioxygenase 1)
- RFC1 (replication factor C subunit 1)
- ZNF185 (zinc finger protein 185 with LIM domain)
- NUMA1 (nuclear mitotic apparatus protein 1)
- KLHL7 (kelch like family member 7)
- WDR5 (WD repeat domain 5)
- TUBA3E (tubulin alpha 3e)
- SCAF4 (SR-related CTD associated factor 4)
- CCAR1 (cell division cycle and apoptosis regulator 1)
- EIF4A2 (eukaryotic translation initiation factor 4A2)
- PDCD10 (programmed cell death 10)
- MKI67 (marker of proliferation Ki-67)
- TOP1 (DNA topoisomerase I)
- NOS1AP (nitric oxide synthase 1 adaptor protein)
- HCFC1 (host cell factor C1)
- TUBB3 (tubulin beta 3 class III)
- GTF2I (general transcription factor IIi)
- TUBB7P (tubulin beta 7 pseudogene)
- ZSWIM8 (zinc finger SWIM-type containing 8)
- SRCAP (Snf2 related CREBBP activator protein)
- UBA52 (ubiquitin A-52 residue ribosomal protein fusion product 1)
- DDX17 (DEAD-box helicase 17)
- RBBP5 (RB binding protein 5, histone lysine methyltransferase complex subunit)
- YEATS2 (YEATS domain containing 2)
- YEATS4 (YEATS domain containing 4)
- STK40 (serine/threonine kinase 40)
- DDX3Y (DEAD-box helicase 3 Y-linked)
- NAT10 (N-acetyltransferase 10)
- CD2AP (CD2 associated protein)
- HSPA6 (heat shock protein family A (Hsp70) member 6)
- RELA (RELA proto-oncogene, NF-kB subunit)
- DDX21 (DExD-box helicase 21)
- RAVER1 (ribonucleoprotein, PTB binding 1)
- NCOA6 (nuclear receptor coactivator 6)
- NOP56 (NOP56 ribonucleoprotein)
